Gene list: nuclear localization sequence binding (GO:0008139)
Species: Caenorhabditis elegans
Database: WormEnrichr library Coexpression Predicted GO Molecular Function 2018
Set type: genes predicted for the term from their co-expression with genes already linked to it

Genes (192):
hex-3, gld-1, trr-1, F52B5.2, R06F6.8, him-6, vha-7, icp-1, let-363, nte-1, daf-18, phf-10, eri-1, alkb-8, ythc-2, npp-14, gld-3, apc-17, tbck-1, ani-1, ufd-3, T05H10.1, egl-45, srgp-1, wrn-1,
mtr-4, glh-3, plk-1, pgap-1, him-1, natc-1, sup-17, eel-1, parg-1, xpf-1, cept-2, tbcd-1, rnp-8, puf-8, sel-10, dhc-1, snpc-1.2, parp-1, rskn-1, mlh-1, tba-2, athp-2, clk-2, apc-1, Y48B6A.10,
mex-1, mes-4, cgh-1, mut-7, wee-1.3, ced-3, aka-1, dhhc-8, marc-3, atl-1, cye-1, tlk-1, cmtr-1, rga-3, tbc-2, math-33, ppw-1, cdc-25.1, pash-1, gpa-16, perm-1, rcor-1, imb-3, lat-1, nprt-1,
tat-3, dna-2, cku-70, C27D9.1, ergo-1, rpn-2, tbb-1, nmy-2, cdc-48.2, luc-7L3, depd-5, ife-3, met-2, rpb-2, hop-1, scc-3, rrf-3, prg-1, imb-2, drp-1, dro-1, glp-1, cdc-48.1, uba-2, cul-3,
vps-35, T16G12.6, lem-3, cpb-3, rpn-1, ima-1, ama-1, klp-19, zyg-12, rme-2, msh-2, npp-9, usp28, usp-5, cua-1, ima-2, mcm-10, atm-1, emb-4, scc-1, uba-1, tim-1, hmp-2, smgl-2, orc-1,
mes-1, rga-4, mdt-17, mrp-4, marc-6, xpd-1, sftb-1, zfr-1, kca-1, aptf-3, cdk-2, eif-2A, sin-3, lin-41, mex-5, hira-1, ubq-1, Y57A10A.31, arid-1, par-4, pole-1, mct-5, pod-1, par-3, samp-1,
ptc-1, C17G10.1, ced-7, klp-18, K12D12.5, nfi-1, snrp-200, sinh-1, fcho-1, cpsf-1, msh-6, spd-2, lex-1, ego-1, sep-1, ZK524.4, psme-4, rtel-1, hat-1, cup-5, pold-1, npp-10, chs-1, taf-6.2, gcn-2,
mrp-7, wago-1, dut-1, zyg-9, puf-3, pam-1, prp-8, kin-4, gld-4, sel-5, vbh-1, drsh-1, unc-71, gla-3, patr-1, npp-7, mre-11
